microRNA set: BMPR1B
Species: Homo sapiens
Database: miEAA, NPInter mature

microRNAs (17):
hsa-miR-410-3p, hsa-miR-3168, hsa-miR-3120-3p, hsa-miR-1-3p, hsa-miR-24-2-5p, hsa-miR-888-3p, hsa-miR-548k, hsa-miR-3192-5p, hsa-miR-4314, hsa-miR-331-3p, hsa-miR-548u, hsa-miR-613, hsa-miR-30b-3p, hsa-miR-664a-3p, hsa-miR-206, hsa-miR-645, hsa-miR-607
